ARMC3 (Homo sapiens): relations recorded in curated interaction databases

ARMC3 interacts with CRACR2A (IntAct/BioGRID) [PMID 30021884]; DDX39A (BioGRID) [PMID 32393512]; HSD17B12 (IntAct/BioGRID) [PMID 30021884]; NMT2 (BioGRID) [PMID 33961781].